Organism: Homo sapiens
Source: Alliance of Genome Resources disease annotations
Evidence codes: IAGP association of genotype and phenotype

Associated genes (1):
- SLC2A1 (solute carrier family 2 member 1): implicated, IAGP PMID:21832227; IAGP

Disease: dystonia 9
A dystonia that is characterized by paroxysmal choreoathetosis and progressive spastic paraplegia, with episodes often precipitated by alcohol, fatigue, or emotional stress, and that has material basis in autosomal dominant inheritance of heterozygous mutation in the solute carrier family 2 member 1 (SLC2A1) gene on chromosome 1p34.
Identifier: DOID:0090044
Synonyms: DYT9; episodic choreoathetosis/spasticity; kinesigenic choreoathetosis with episodic ataxia and spasticity; paroxysmal choreoathetosis with episodic ataxia; paroxysmal choreoathetosis with spasticity
Parent terms: is a autosomal dominant disease; is a glucose transporter type 1 deficiency syndrome; is a dystonia; is a Muscle Spasticity
